# heterochromatin

Organism: Sus scrofa
Source: Gene Ontology annotations
Aspect: cellular component
Evidence codes: IBA biological aspect of ancestor; IEA electronic annotation

A compact and highly condensed form of chromatin that is refractory to transcription.

Genes annotated directly (5):
- CBX1 (chromobox 1): is active in, IEA | located in, IEA
- DNMT1 (DNA methyltransferase 1): is active in, IEA | located in, IEA
- H1-3 (H1.3 linker histone, cluster member): is active in, IEA
- PPHLN1 (periphilin 1): is active in, IEA
- UBA1 (ubiquitin like modifier activating enzyme 1): colocalizes with, IEA

Genes annotated directly: located in, IEA (28):
CBX6 EME1 SUV39H1 UHRF2 SATB1 TRIM28 SALL4 MPHOSPH8 CBX5 MBD3 SMARCAD1 DNMT3A BEND3 DNMT3L CBX3 TCP1 SUV39H2 FOXC1 ATRX MORC2 CHD5 MBD2 SALL1 H2AZ1 ZBTB18
UHRF1 ANAPC7 KMT5C

Genes annotated directly: is active in, IBA | located in, IEA (4):
- CBX2 (chromobox 2)
- MECP2 (methyl-CpG binding protein 2)
- ORC2 (origin recognition complex subunit 2)
- WDR76 (WD repeat domain 76)

Further genes annotated to more specific terms (23):
SNAI1 IKZF1 KDM4A BAZ1A ZNF512 INCENP SIRT6 HMGA2 LRWD1 CDKN2A CENPC CHRAC1 RRP8 NOP53 G2E3 CENPB ZNF618 SMARCA5 BAZ1B SUZ12 CENPA HELLS KDM4B

Identifier: GO:0000792
Synonyms: transcriptionally inactive chromatin; transcriptionally silent chromatin
Parent terms: is a chromatin
Child terms with annotated genes: sex chromatin (1); pericentric heterochromatin (24); rDNA heterochromatin (2); senescence-associated heterochromatin focus (2)
